# Mammary Neoplasms

Organism: Homo sapiens
Source: DisGeNET, all sources
Class: Neoplastic Process

Score 0.3 or more (528):
TP53, MMP1, MAP3K1, ZNF366, ATM, BRCA1, BRCA2, CDKN2A, ERBB2, ERBB3, ESR1, FGFR2, MTOR, PIK3CA, PTEN, TERT, CHEK2, PALB2, BARD1, HRAS, RELA, BRIP1, MED12, FBXW7, NAT2,
PARP1, AKT1, ALK, BIRC5, AR, CCND1, BCL2, CAV1, CDH1, CDKN1B, CTNNB1, CYP1A1, CYP1B1, CYP19A1, EGF, EGFR, ESR2, ETV4, EZH2, FASN, FN1, GJA1, GPER1, GSTP1, HIF1A,
FOXA1, IGF1, IGF1R, IL6, CXCL8, KDR, LEP, MDM2, MMP2, MMP9, MMP14, MTHFR, PAK1, PGR, ABCB1, SERPINB5, PTGS2, PTHLH, RAD51, RB1, CXCL12, SOD2, SPP1, SRC, STAT3,
AURKA, TNF, TOP2A, VDR, VEGFC, CXCR4, NCOA3, BAP1, TNFSF10, ABCG2, FOXP3, AHR, CST6, NQO1, FGF3, NRG1, JUN, PAEP, TGM2, WT1, WWOX, CASP8, COMT, NOTCH1, SFRP1,
SLC2A1, SNAI2, STAT5A, ZEB1, VIM, PPM1D, MIR200C, BAX, CCNE1, CYP17A1, E2F1, ESRRA, FGFR1, IFNG, LEPR, MKI67, MMP3, ABCC1, NOS2, SNAI1, SNCG, TFAP2A, CLDN1, DKK1, RNF115,
CYP3A4, DNMT1, ETS2, F3, NOS3, NOTCH3, RARB, SLC5A5, TYMS, XRCC3, APOBEC3B, HOXB13, MIR205, BMP2, CAT, CSF2, FOXM1, FOS, HSP90AA1, IL10, KRAS, NOTCH2, KLK10, RARA, TBX3,
BCAR3, NDRG1, IL24, SLC39A6, MIR146A, MIR206, MIR221, JAG1, AREG, BAG1, DNMT3B, DPYD, FLT1, GPX1, HMMR, HP, IGFBP7, IL1B, MDM4, YBX1, PIN1, TGFBR2, THBS1, TP73, STC2,
NCOA1, YAP1, AGR2, CTCF, HPSE, EPB41L3, SIRT1, TOX3, MTDH, MIR10B, ABL1, CD74, CHEK1, CSF1, CYP2D6, DSC3, LPAR1, EPOR, FGF4, GZMB, HMOX1, IBSP, IGFBP5, KIT, KRT8,
KRT18, MST1, PHB1, RAF1, SULT1A1, NCOR1, SETD2, LEF1, H19, MALAT1, BCAR4, AKT2, APRT, BMP4, CDH5, CLDN4, CRHR1, CSF3, ENO1, FGF10, FHL2, GPX4, GRB7, IDO1, KCNH1,
KRT5, MFGE8, MIF, MTR, SLC67A1, PDGFA, PIM1, MAP2K7, SFRP2, SFRP5, SHMT1, SLC2A5, NR2F1, TP53BP1, TP53BP2, XRCC2, EXO1, ADAMTS1, RB1CC1, ZEB2, GPNMB, FST, NCOA2, NISCH, JMJD6,
CADM1, DLL4, TRERF1, EMSY, ADAM33, PPARGC1B, MIR126, MIR145, MIR214, MIR222, MIR342, ADAM10, ARF1, ARHGDIA, BCHE, BCL2A1, BMPR2, C1QBP, CCNH, CD40, CDA, CENPF, CFL1, CPT1A, CSF1R,
CYP24A1, DDIT3, DNMT3A, EDNRB, EEF2, EP300, EPHB4, EFEMP1, GPI, CXCL2, CXCL3, H2AX, HHEX, HOXB9, HRG, HES1, KRT14, STMN1, MAL, MME, NOTCH4, SERPINB2, PDPK1, PDZK1, RAD51C,
RBM3, RPS6KB2, CCL20, TFRC, ICAM5, WNT10B, TFPI2, CUL5, KMT2D, NRIP1, H2BC4, RAD54L, SYNJ2, PRC1, MRPL19, TUBB3, PHGDH, HEYL, ANGPTL4, EVL, FTO, MED28, SLC2A10, STXBP4, MIR141,
MIR200B, MIR301A, MNX1-AS1, OCLN, ACHE, ACTA2, ACVR1, ADAR, AFP, ALDOA, NUDT2, BIRC2, ARAF, ATP7B, CASP7, CDH2, CLIC1, CNR2, COL7A1, DES, DHFR, DIO3, EEF1B2, EFNA1, ELK3,
NR2F6, FBL, MECOM, FABP7, FLNA, GDF10, GNAI2, GPX2, GRIK2, GUCY1A2, H1-2, HADHB, HIC1, HNRNPK, HNRNPL, HOXD11, HSPA1B, IFNB1, IGBP1, EIF6, JAG2, LDHB, LLGL2, LLGL1, LOXL2,
LSP1, MAN2C1, MEIS1, CXCL9, MT3, MYC, MYH9, PPP1R12B, NDUFS3, NFKBIA, NMBR, NQO2, NRCAM, ROR1, PDE2A, PLA2G4A, PTGS1, PTPRD, NECTIN2, RAD51B, RECQL, RGS2, RPL23A, RPL31, RPLP2,
RPS4X, RPS6, RPS7, RPS8, RRAD, RXRB, SIM1, SLC2A2, SREBF2, TLE3, TXN, UPK1B, UMPS, VEGFB, NSD2, DAP3, DEK, ELP1, PER3, EIF2S2, ARTN, SLC16A3, SLC28A1, REPS2, THEMIS2,
H6PD, AKAP12, TCL1B, ZNF432, STARD8, ZC3H11A, LRRC37A, TANK, HNRNPR, APC2, TNIP1, UBD, LAMTOR5, SLCO1B1, LBX1, B4GAT1, UBE2C, DEPP1, BTN3A2, ZNF365, CCT5, KLHDC10, VPS39, SYNE1, COTL1,
HEY1, HEY2, SETBP1, RIBC2, PABPC1, CLUL1, DLL1, MRPS28, MRPL13, ITSN2, MRPS7, MRPS23, RMND1, ELP3, PCDHGB6, CMC2, MRPS22, GALNT16, ARRDC3, ZSWIM5, LGR6, TRMT11, RIC8A, FKBPL, MRPL9,
DYNC2H1, LIMD2, ATG10, L3MBTL3, TMEM25, RSPO3, H2BC12, CTU1, MACIR, RCCD1, ALKBH8, ATP6AP1L, LDHAL6B, FOXQ1, LRRC3B, KLHDC7A, FLACC1, METTL6, SPATA18, UBLCP1, CD109, RALYL, TAFA4, FGD5, NOP9,
DTX3, NUDT17, APOBEC3A, NSUN6, RNF182, SNX32, ANKRD34A, ZNF404, SLC10A6, CTU2, LINC00671, PLEKHD1, HAPLN4, MIR101-2, MIR10A, MIR127, MIR132, MIR152, MIR24-2, MIR29A, MIR345, LRRC37A2, MIR31HG, MIR429, MIR489,
KANSL1-AS1, NORAD, ZNF667-AS1

Score 0.1 to 0.3 (68):
S100A4 TP63 PRSS46P CDK4 SMAD4 RHOA FGFR4 MGMT LMNA ROCK1 XPO1 BRAF CDKN2B MITF POLE POT1 ACTB KLK3 BTK CD44 CDKN1A ERBB4 ETS1 FHIT GATA3
GNAS GSTM1 IDH1 IGF2 IGFBP3 IRS1 MC1R SCGB2A2 MUC1 NBN NFKB1 NME1 SERPINE1 PIK3CB PIK3CD PIK3CG PLAU PPARG PPP2R1A MAPK1 PRL PTK2 PTK6 S100A7 CCL2
TGFB1 TWIST1 VEGFA WNT1 XRCC1 HERC2 BCAR1 SF3B2 RASSF1 SF3B1 BRMS1 PELP1 CD274 TERF2IP ACD ZFTA C11orf65 CD24

Score below 0.1, mostly text-mined (2184):
MAPK14, GSTT1, ITGB3, KRT19, PRKCA, MAPK3, PRLR, ADAM12, TBC1D9, SMUG1, MIR21, BMI1, CASP3, CTTN, ICAM1, IL2, MSH2, MT-CO2, NEU1, CCL5, CCN5, NEURL1, INTS2, MTCO2P12, CCND3,
CDK2, ERCC2, IGFBP2, MLH1, TNFRSF11B, PRKN, POU5F1, RAC1, SDC1, SKP2, ADAM17, TGFA, SPHK1, MBD2, SLIT2, NCOR2, SRA1, SEPTIN9, MIR34A, NAT1, FAS, STS, RUNX3, CKS1B, CTSD,
FGF2, FOXO3, NR3C1, HMGA1, HSPA4, ITGAV, LCN2, LGALS3, LOX, MCL1, NFE2L2, PIK3R1, PIP, SPARC, STAT1, STAT5B, SYK, TBX2, TIMP1, WNT5A, ZNF217, FOSL1, TNFSF11, IRS2, NR1I2,
MTA1, NHERF1, ADIPOQ, HDAC6, COPS5, SPDEF, ERVW-1, TMED7, IL17RB, TICAM2, TMED7-TICAM2, ERVK-20, ERVK-18, ERVK-32, APC, ARF6, BMP7, BSG, CGA, COL11A2, MAP3K8, CTLA4, CTNND1, CYP2B6, GADD45A,
DLX4, DUSP1, EIF4E, FABP3, FGF1, HTC2, TNC, ID1, IFI27, IGFBP1, CCN1, IRF1, ITGB4, CD82, EPCAM, MET, MMP7, MMP11, MMP13, MYB, NGF, NT5E, PCNA, PDGFRA, PLCB2,
POU4F2, KLK6, PSMD9, RPS6KB1, SHBG, SLC9A1, SST, SULT1E1, TFAP2C, THRB, TIMP2, TIMP3, DIRAS3, IKBKE, MVP, ZNRD2, CXCL13, POSTN, KHDRBS1, DCTN6, KDM5B, KDM1A, ACKR3, BRCA3, MUL1,
PPP1R1B, MUCL1, CBLL2, TMPRSS6, MIR155, HOTAIR, H3P23, ACACA, ALCAM, ALDH1A1, ANXA1, ANXA2, ANXA6, FASLG, BIK, BST2, TSPO, CA9, DDR1, RUNX2, CDC42, CDH11, CHKA, CMA1, CCR5,
CCR7, CRK, DDX5, EGR1, ELAVL1, ENG, EPAS1, EPHB2, ERCC4, F2RL1, FANCD2, FGF8, FOXC2, GH1, HGF, HOXA5, HSD17B2, IGF2R, IL4, IL17A, ITGA6, JAK2, KISS1, MMP8, MTNR1A,
NUCLEOLIN, NFATC2, OSM, PEBP1, PDCD1, PKD1, PKM, PLG, PLK1, PODXL, PPARA, PRKD1, PRKDC, PTPN1, RRAS, ST8SIA1, SLC16A1, STC1, STK11, TGFBR1, TLR4, EZR, BTG2, TNFRSF11A, NRP1,
SOCS3, KLF4, KL, HDAC9, CITED2, DLC1, KAT5, PPARGC1A, RHOBTB2, GLCE, FOXP1, MCAT, MCTS1, PYCARD, ADIPOR1, HSD17B7, COL18A1, MIEN1, BEX2, ANIB1, MIR30A, POU5F1P3, POU5F1P4, ACP5, ADH1B,
ALOX5, BIN1, APEX1, XIAP, APOE, ZFHX3, BCL2L1, BID, BLM, BNIP3, CAMP, RUNX1, CBFA2T3, CCNA2, CCND2, CD34, CD68, CD151, CDC25A, CDKN1C, CEACAM5, CEBPB, CEBPD, CLU, COL1A1,
KLF6, CLDN7, CRABP2, CTAG1B, CCN2, CTSL, CUX1, CYP2C9, CYP2E1, CYP11A1, DCN, HBEGF, EDN1, EPHA2, EIF4EBP1, EPO, ETV6, F7, F10, FBLN1, VEGFD, FLT4, FOLR1, FOSB, NR5A2,
GABPA, GAPDH, GHRH, GJB2, CXCR3, GRN, CXCL1, GSN, GSTA1, HTT, HDAC1, HSD11B2, HSD17B1, HSF1, HSPA5, IL1A, CXCR2, IL11, IL13RA2, ILF3, CXCL10, EIF3E, JUNB, JUND, KPNA2,
KRT17, LRP1, LTA, LUM, MCAM, CD46, SCGB2A1, CD99, MSN, MST1R, MT1A, MT1B, MT1E, MT1F, MT1G, MT1H, MT1JP, MT1M, MT1L, MT1X, NF2, NONO, NTS, PAX2, PI3,
PLAUR, PML, POLG, POU1F1, PRKCD, PRKCI, PTPN11, PTPN13, RAB27B, RBBP7, RBBP8, RBL2, RET, RNU1-4, RPE65, RPS6KA3, S100A6, SATB1, SELE, MAP2K4, SIAH2, SIM2, SIPA1, SLC20A1, SMARCE1,
SOD1, SOX2, SOX9, SP1, SSAV1, ST14, TACR1, TEK, TERF1, TFF1, TFF3, TFPI, THRSP, TPT1, TRPS1, UBE2I, UBE3A, UGCG, UQCRFS1, UVRAG, VASP, VAV1, VIP, XBP1, PCGF2,
AIMP2, HMGA2, TAM, DYNLL1, BECN1, RIPK1, TNFSF13, ADAM23, ADAM9, TNFRSF10B, TNFRSF10A, KAT2B, SQSTM1, LIMD1, NMI, GRAP2, KLK4, CLCA2, KDM4A, SART3, RASSF2, KIF14, AKT3, HDAC5, RAD50,
TUBA1B, TACC2, AHSA1, IGF2BP1, SCGB1D2, POLD3, GIPC1, LYVE1, CKAP4, PHLDA1, CBX7, TRIM29, RNF19A, LRIG1, POLDIP2, INTS6, HBP1, TSPAN13, DKK3, PDCD4, F11R, ING4, TNFRSF12A, GDE1, UGT1A1,
ANO1, ENAH, GATAD2B, SOX17, BRCC3, LIN28A, PPP1R2C, ITIH5, NECTIN4, KISS1R, ABCC11, ANKRD30A, SCGB3A1, CGB5, H4C16, CKS1BP7, MIR17, MIR29B1, MIR29B2, MIR93, MT1IP, UCA1, ADAM8, ADM, ADORA3,
ALDH1A3, ALOX12, ALOX15, ANGPT1, RHOC, ARNT, ATF3, ATP2B2, BCL3, BCYRN1, PRDM1, CXCR5, BMP6, BTG1, CAPG, CAPN2, CASP9, CASR, CAV2, CCNB1, CD1A, CDK1, CDH3, CDK6, CDR2,
CEBPA, CFTR, CGB3, CEACAM3, CHI3L1, CCR4, ABCC2, COL4A1, COL4A2, CRHR2, CSK, VCAN, CST3, CTBP1, CTSB, CTSK, CYP1A2, DAB2, CD55, ACE, DDB2, GSDME, DMBT1, DUSP2, E2F3,
TYMP, S1PR1, EDN2, EDNRA, EEF1A2, ESRRB, ETV1, F2R, FABP5, PTK2B, BPTF, FAP, FCGR3A, FEN1, FGF7, FGF13, FOXO1, FLOT2, FPR2, ACKR1, FYN, GABRP, GLB1, GLI1, GLO1,
GLS, GNB3, GNRHR, GRM1, GRP, MSH6, HLA-B, HLA-G, HOXC8, HSBP1, HSD3B1, HSPB1, HSPB2, HYAL1, IKBKB, IL2RA, IL4R, IL7, ILK, INPPL1, INSR, ITGA2, ITGB1, JAK1, KCNJ3,
AFF3, LALBA, LAMA3, LDHA, LGALS1, LGALS9, LIFR, LTF, TM4SF1, SMAD2, SMAD3, MATK, MB, MFAP1, MAP3K11, KMT2A, MOS, MRC1, MRE11, MT2A, MTAP, MTNR1B, MYD88, MYLK, NEUROD1,
NFKB2, NPY, NTRK1, NTRK3, NTSR1, NUMA1, OGG1, P2RX5, PAK2, PBX1, PDK1, ENPP2, PECAM1, SERPINF1, PFN1, PGC, PGF, PITX2, PLAGL1, PLCD1, PLD1, PLD2, FXYD3, PPARD, PRKAA1,
PRKAA2, PRKAB1, PRKACA, PRKCZ, MAPK7, MAP2K1, PRNP, PSAP, PTCH1, QSOX1, PTPN2, PVR, PXN, RAB27A, PLAAT4, ROBO1, RPS6KA1, RRM1, SAI1, CXCL5, SDC2, SRSF6, SHC1, SIX1, SLC2A3,
SLCO1A2, SLIT3, FSCN1, SPINT1, SREBF1, STAT6, STIM1, SYT1, TAC1, MAP3K7, TGFB2, THRA, TIAM1, TIMP4, TNFRSF1A, TPI1, TPM1, HSP90B1, TSG101, UBE2B, VCAM1, VHL, VTN, WNT2, YY1,
ZIC1, MZF1, ARHGEF5, USP11, RBM10, ARID1A, H4C9, H4C1, H4C4, H4C6, H4C12, H4C11, H4C3, H4C8, H4C2, H4C5, H4C13, H4C14, LTBP4, SEMA7A, BCAS1, KHSRP, AKR1C3, SOCS1, PDE5A,
PEA15, TNFRSF10C, CFLAR, CCN4, CDK5R1, TIMELESS, HSPB3, CLDN2, CCNE2, LPAR2, PTTG1, IL32, NTN1, GDF15, SAFB2, GREB1, RNF144A, GAB2, G3BP2, DLEC1, SCO2, BCL2L11, SH2D3C, SH2D3A, ABCC5,
RNF41, BCAS2, MYBBP1A, DDX17, TXNRD2, HEXIM1, PDPN, IGF2BP3, SPINT2, PTGES3, WASF3, PGRMC1, MRPS30, STARD3, CBX1, TMED10, RAB31, WWP1, KAT7, PTP4A3, WIF1, AKAP13, PHB2, RRAS2, ZNF652,
TPX2, KDM4B, SULF1, WWC1, LETMD1, NELFB, WWTR1, NOC2L, FBXO22, HSPB8, NUPR1, MYOF, LATS2, GREM1, RNF11, NOX1, RPS6KA6, ATAD2, NDUFAF4, PARVB, KLK14, SNX9, DTL, CXXC5, GINS2,
ARID4B, TLR9, KRT20, OTUD4, BCAS3, ESRP1, CHDH, RBM38, MMP26, BCCIP, NDRG2, MTUS1, TRIB3, CCAR2, HAMP, NTN4, TNN, CLSPN, GORASP1, SMURF2, SMYD3, CDCP1, WNK1, BIRC7, SLC52A2,
MCPH1, LINC00472, SLC19A3, ZBP1, SLC4A11, CBX2, HAVCR2, ORAI1, RERG, KRT88P, MUC16, CGB8, PWAR1, PYHIN1, AGR3, CITED4, DDX53, SLC25A43, CTAG1A, NPNT, PGP, TMED10P1, STING1, ZACN, USP17L2,
LIAT1, LINC01194, MIR140, MIR183, MIR191, MIR203A, MIR210, MIR31, MIAT, MIR148B, MIR151A, MIR335, H4C15, MIR655, MIR663A, MUC5B, MIR190B, TMX2-CTNND1, COMMD3-BMI1, MIR4728, LINC-ROR, LINC02210-CRHR1, H3P17, ABCA1, ABCA4,
ACLY, ACP3, ADCYAP1R1, ADH1C, ADORA2B, AP2A1, AGER, AGT, AGTR1, AGTR2, NR0B1, AIF1, ALB, AKR1B1, ALOX15B, ANGPT2, ANK1, SLC25A5, APEH, AQP1, ARG2, RHOB, ARHGAP1, ASAH1, ASCL2,
ATF1, ATP1B2, ATP2B1, ATR, ATRX, AZGP1, AZU1, B2M, BACH1, BAD, BCAT1, BCAT2, TNFRSF17, BCR, BDKRB1, BGLAP, BLMH, BMP1, BMP5, BMPR1A, BMX, BNIP3L, BPHL, ZFP36L1, BTC,
KLF5, C1QA, CA12, CALB2, CAMK2B, CAMK2G, CAPNS1, CASP2, CAV3, CBR1, CBR3, CCK, CD1D, CD4, CD8A, CD9, CD14, CD28, CD86, TNFRSF8, CD36, ENTPD1, ENTPD5, CD47, CD63,
CD79A, CDC6, CDC25C, CDH13, CDK7, CDK9, CDKN2C, CDR1, CDSN, CEL, CENPE, CEACAM7, RCC1, CHGB, CHN2, CHRM3, CHRNA4, CHUK, CISH, CLCN2, CLK2, ACKR2, COL1A2, COL10A1, CPB2,
CPD, CPE, CLDN3, CRABP1, CREB1, ATF2, CRH, CRKL, CRYAB, CSE1L, CSHL1, CSNK1A1, CSNK1D, CSNK1E, CSNK2A1, CSNK2A2, CSTA, CTAA1, CTBP2, CTSH, CXADR, CYP2A6, CYP3A7, CYP2C19, CYP2C8,
CYP2C18, CYP3A5, CYP27B1, DACH1, DAG1, DAP, DCK, AKR1C1, AKR1C2, DHX9, DECR1, DEFB4A, DHCR24, DIO1, DLG2, DMP1, DNAH8, DOCK3, DPP4, ATN1, DSC2, DUSP6, E2F2, E2F4, E2F5,
E2F6, EEF1B2P2, EEF1D, CELSR2, EIF4A1, ELF3, ELK1, EN2, ENDOG, ENPEP, EPHA3, EPHA5, EPHB6, EPRS1, EPS8, EREG, ETFA, ETV5, EWSR1, EYA1, EYA2, EYA3, F8, FANCB, FANCF,
FBLN2, FCGR1BP, FCGR2A, FCGR3B, FDXR, FGFR3, FGR, FKBP1A, FKBP1AP1, FKBP1AP2, FKBP1AP3, FKBP1AP4, FKBP4, FOXF1, FOXF2, FOXL1, FOXJ1, FLG, FLT3, FOLH1, FOLR2, FOSL2, FPR1, FRA6E, FRK,
FUT3, XRCC6, GAB1, B4GALNT1, GATA1, GATA4, GC, GCNT2, GDF2, GDF9, GHR, GHSR, GJA3, GPC3, GLI2, GNA12, GNRH1, SFN, GPC1, GPLD1, FFAR1, GPX7, GRB2, GRPR, GSR,
GSTM3, GTF2H1, GUSB, H2AZ1, H2BC5, HAS2, HCLS1, HDAC2, HFE, HIP1, MNX1, HLA-DQB1, HLA-DRB1, HMGCR, NR4A1, HNRNPA1, HOXA1, HOXA7, HOXA9, HOXB@, HOXB1, HOXB7, HOXC10, HOXC11, HOXD10,
HOXD13, HPGD, HPR, ERAS, AGFG1, HRH1, PRMT2, PRMT1, HSPD1, DNAJB1, ID4, IFIT3, IGFALS, RBPJ, IL1R1, IL2RB, IL9, IL11RA, IL12RB2, IL15, IL15RA, IMPA1, INCENP, ING2, INHBB,
INS, INSL4, IRF5, IRF6, ITGA5, ITGA9, ITIH1, ITPR1, ITPR3, JUP, KLK2, KLKB1, KIFC1, KRT7, L1CAM, LAD1, LAG3, LAMA5, RPSA, LCK, LFNG, LGALS4, LGALS7, LHB, LHCGR,
LIF, LIG4, LIMK1, LMNB1, LNPEP, LOXL1, LPL, CYP4F3, LTBP1, LY75, LYN, TACSTD2, MAD2L1, SMAD7, MAOA, MAPT, MAZ, MBL2, MBNL1, MDK, MECP2, MEF2A, MEST, KITLG, AFDN,
NR3C2, MMP17, MNT, MPL, CITED1, MSI1, MSMB, MSR1, MSX1, MSX2, NUDT1, MTTP, MTRR, MYBL2, MYOD1, NAIP, CEACAM6, NDN, DRG1, NEDD4, NEDD8, NEDD9, NFATC1, NFATC4, NFIC,
NGFR, NME2, NOS1, CCN3, NPAS2, NPM1, NPPB, NRAS, NRF1, ROR2, NUCB2, OAS3, ODC1, SIX6, P2RX7, P2RY6, P4HB, PA2G4, PCSK6, CNTN3, PAX7, PCBP1, SERPINA5, PDGFB, ENPP1,
PEPD, PER1, PFDN4, PFKFB3, PFKFB4, PGK1, SERPINA1, SERPINA4, SERPINB6, SERPINE2, PIK3C2B, PIK3C3, PLAG1, PLAT, PLCG1, PLXNB1, PMP22, POLD1, POMC, PON1, PON2, POR, MED1, PPBP, PPIA,
PPIB, PPP1CA, PPP1R10, PPP2R1B, PTPA, PPP2R5B, PPP5C, PRIM1, PRKAR1A, PRKCB, PRKCE, PKN2, PRKCQ, MAPK8, MAPK9, MAPK13, MAP2K3, PROS1, PROX1, LGMN, RELN, HTRA1, PSEN2, PSG2, PYY,
PSMC4, PSMC5, PSMD8, PTBP1, PTGDS, PTGER2, PTGER4, PTH, PTH1R, TWF1, PTN, PTPRA, PTPRB, PTPRJ, PTPRO, PTPRZ1, PTX3, PCYT2, RAB5A, RAC3, RAD9A, RAD23B, RAD51D, RAD52, RAP1A,
RAP1GDS1, RASA1, RASGRF2, ARID4A, RBBP4, RBL1, RBP1, REL, REG1A, REST, REV3L, RFC4, TRIM27, RGS16, RHO, RNF5, RPA1, RPA2, RPL7A, RPL13, RPL19, RPN2, RPS6KA2, RPS14, CLIP1,
RXRA, S100A1, S100A2, S100A8, S100A9, S100B, SAFB, SAT1, ATXN1, SCD, SCN5A, CCL3, CCL4, CCL18, CCL21, CCL22, CCL25, SDC4, SDHA, SEL1L, SELP, SFPQ, SRSF1, SRSF5, SGCG,
SGK1, SGTA, SH3GL2, SIAH1, PMEL, SLC3A2, SLC22A3, SLIT1, SLN, SMARCA2, SMPD1, SOS1, SOX4, SPN, SQLE, SRP72, SSTR1, SSTR3, STATH, STK3, AURKC, SULT1A2, SUPV3L1, SUV39H1, TAP1,
TAP2, TARBP2, TBX1, TBP, TCF4, TCF3, TCF7L2, TCF20, TRBV20OR9-2, PRDX2, TMBIM6, TERC, TERF2, TFAP2B, NR2F2, TFF2, TGFB1I1, TGFBI, TGM3, THBS2, THY1, KLF10, TIAL1, TIE1, TJP1,
TLE1, TM7SF2, TNFAIP6, TNFRSF1B, TOP1, TPBG, TPD52, TPD52L1, CRISP2, NR2C2, TRPM2, TSC1, TSC2, TTC4, TTK, TUBA4A, TUBG1, TXNRD1, TYRP1, UCHL1, UCP1, UCP2, SCGB1A1, UGT2B15, UMOD,
UQCRH, USF1, USF2, UTRN, KDM6A, VCP, VWF, WAS, WEE1, WNT3, WNT9A, XDH, XIST, XRCC4, XRCC5, YES1, ZFP36, TRIM25, ZNF224, SLC30A1, SLC30A2, ST8SIA4, SLC39A7, HSD17B8, TFEB,
MAFK, ST7, KAT6A, PSCA, PDHX, BRCATA, PTP4A2, SLC7A5, CDR3, GATD3, USP9X, KDM5C, ACOX2, AXIN2, H2BC8, H2BC7, H2BC6, H2BC10, PIP4K2B, ULK1, STK24, RECK, CAVIN2, CUL4A, FOXN1,
OGT, GEMIN2, PPFIA1, PARG, ENC1, IFITM1, PIAS1, CDK10, MKNK1, PLPP1, PSMG1, NUMB, EIF3A, EIF3H, ABCC3, TRADD, TNFSF12, ADAM15, RAB11A, RIPK2, FADD, TNFRSF10D, TRIM24, NRP2, SOCS2,
CCN6, HDAC3, PROM1, TSC22D1, PER2, ARHGEF7, MCM3AP, BUD31, PRP4K, CCNA1, AP1S2, CACNA1H, BCL10, P4HA2, USP13, WASL, TNFSF18, HAP1, PKD2L1, SPAG9, DNAJA3, USP2, LATS1, RABEP1, HGS,
PCSK7, EBAG9, TMSB10, SCAF11, SLC16A7, HACD1, AURKB, MTA2, PDLIM7, MAPKAPK2, STK17B, CYTH3, MED14, SNORD28, TRIP10, NHERF2, PPIG, LONP1, FADS2, GSTO1, AIM2, RASAL2, ROCK2, TBPL1, NPEPPS,
EEF1E1, VPS4B, NRG2, RAB3D, GTF2IRD1, PRDX6, RIN1, TRAF4, RGS6, ISG15, PUM1, ST18, USP6NL, DCAF1, SETD1A, PCLAF, TM9SF4, MTSS1, RNF40, GIT2, MELK, SETDB1, TLK1, NUAK1, ATP2C2,
ARNT2, KBTBD11, IQSEC1, MAGEC1, SLC23A2, FGF19, NR1H4, THOC1, SLC12A6, ABI1, PDCD6, CHAF1A, RANBP9, DNAJB6, PPIF, TRAP1, TOB1, AKAP9, G3BP1, TRIM28, PDZK1IP1, WASF2, ZNF197, RBM5, TNK2,
USPL1, FLOT1, OLIG2, MSLN, CDK2AP2, FSTL3, STUB1, NET1, SIGMAR1, SF3A1, PAK4, APBB3, TRIM22, KLF2, SEMA3A, RACK1, PEMT, NDC80, PRMT5, VAV3, TAB1, PIBF1, TADA3, CAP1, CARM1,
SEMA4D, SEMA3C, CIB2, CIB1, ANP32B, PRDX4, OLFM4, ARFGEF1, SORBS1, ST6GALNAC2, ARID3B, LEFTY1, YKT6, CELF2, CD226, EBP, USP39, NRG3, POLQ, SLC12A7, PLK4, RAI2, MAP3K2, CHL1, PLAC1,
NES, CCR9, HSPH1, RUVBL2, LILRB1, SLC26A1, ADAM28, NMU, JTB, UTS2, RNPS1, FASTK, SUB1, ERP29, MLLT11, STIP1, SLC27A4, SLC27A2, TLK2, KLK11, ADAP1, PIM2, NUS1P3, TOPBP1, WDR5,
ADAMTS5, RPP14, KRR1, IL1RAPL1, CORO1A, PSIP1, SLC2A6, POLI, GALNT6, PADI2, TREX1, KLF8, GABARAP, OIP5, ITGA11, CLCA4, VASH1, CILK1, KLRK1, MMRN1, MAPRE1, SIRT2, KIN, SPEN, NCOA6,
RRP1B, KDM4C, ACSBG1, ADGRL2, SIN3B, NEDD4L, SASH1, SYNM, RRP8, DICER1, SIRT5, KCNH4, ITGB3BP, GPR161, ANGPTL2, CBX5, TRAM1, BRD4, PES1, TNFRSF13B, SUZ12, SCRIB, PRAME, PSD4, WBP2,
CCNDBP1, RIGI, KLHDC2, ZMYND8, NUP62, HSPBP1, SNHG1, CEMIP2, SMPX, GABARAPL1, LAMP5, RASGRP3, RAD54B, CIZ1, NOCT, TPSG1, BACE2, ASF1A, CHRDL2, TMEM158, NDUFAF3, SOSTDC1, PTPN23, CLIC4, KLK13,
TINF2, GNL3, MYEOV, HAVCR1, STEAP1, DNAJC2, NPTN, SIGLEC7, SND1, LAMP3, TAF5L, PDE7B, DKK2, AGO2, GLS2, IL17B, PCDH17, LSM1, RND1, RBMX, BHLHE22, UBE2S, PRPF19, UTP20, TMEM97,
SLCO1B3, LAMTOR2, HIPK2, UBE2T, BRD7, PRSS50, RACGAP1, ICOS, GNL2, PSMC3IP, OSGIN1, PSAT1, SLC39A2, NOP53, SH3KBP1, HUNK, KLK12, RRM2B, NOX4, IL22, CUZD1, ARHGEF4, IGK, ASCC1, PRLH,
GMNN, PLEKHA8P1, GAL, MLXIPL, APH1A, RMDN1, DCTN4, HSPA14, PHF20, NT5C3A, ZDHHC3, KCNK9, DACT1, FZR1, ATRAID, ANAPC7, LIMA1, ISYNA1, NOP16, VTA1, SIRT7, SF3B6, UIMC1, GHRL, RTEL1,
CDK12, RSF1, MAP3K20, SPA17, FXYD5, ERRFI1, ANLN, TAF7L, PRMT7, SMOX, EGLN1, FEV, LY6K, NDE1, TRPM7, LRRC49, SNRK, FNBP1L, CASZ1, NSD3, ADPRS, BANP, LAMTOR1, TYW2, SLC52A1,
RNF31, WRAP53, UBR7, CEP55, PRMT6, RMDN3, TRIM62, IMP3, QRSL1, PPP6R3, LARP6, SYNJ2BP, LAPTM4B, STYK1, LGR4, HES6, TRPV6, BATF3, SMPD3, KLK15, UBE2Q1, FERMT1, PRR5, STAP2, SYBU,
BCAS4, NLRP2, NBPF1, RABL6, CHFR, CCAR1, H2AJ, TDP1, ST6GALNAC1, ACSS2, SULF2, MYDGF, SUSD2, RNF20, CCL28, DNAJC12, SLC2A9, DIABLO, TWNK, AKIP1, TCIM, THAP10, NMUR2, PMEPA1, DUSP22,
SMYD2, MEPE, KIF15, CHPT1, SLC12A9, AKR1B10, TWSG1, KMT5AP1, RALGAPB, SALL4, SLC39A10, CEMIP, VANGL2, SPC25, RHBDD2, MTA3, PREX1, STIM2, SH3RF1, USP28, SCUBE2, MARK4, PTBP2, RHOU, OVOL2,
PRUNE1, KMT2C, ACE2, SIGIRR, AFAP1, BCORL1, NOD2, ROBO3, COP1, SIL1, ARAP3, DCLRE1C, CSMD1, CERK, IL25, CYP3A43, FBXL17, RAPH1, CDK15, MARCKSL1, GATM, ZFP69B, DLK2, LYNX1, CUEDC2,
GGCT, CHAC1, DERL1, DHRS11, BCL2L14, ADIPOR2, FAT4, RHBDF2, RIOX1, NOL9, ZNF668, FBXO31, METTL8, RABEP2, NANOG, ATAT1, WLS, ESRP2, ZNF703, ZC3H12A, ASRGL1, TET1, SRCIN1, SETD7, HM13,
ITFG1, GDPD5, VOPP1, CDT1, MAP1LC3B, ARHGAP24, BCL2L12, SLC4A9, FERMT3, ITCH, TMPRSS13, B3GNT5, EMILIN2, RAB6C, USP44, KAT8, RNASEH2C, ASCC2, LOXL4, TRAF7, TCHP, RPAIN, BRMS1L, LCOR, PLPP5,
SPZ1, USP32, PPP1R9B, CCDC54, PLEKHA8, KMT5C, RIOX2, REPS1, SLC22A16, TSLP, WNT3A, LMLN, LACRT, UNC5A, PYGO2, IL33, CREB3L1, NEK9, DNER, ZNF276, CGB7, EGLN3, PRRT2, SAT2, AZIN2,
CMTM1, KLHDC7B, LMTK3, OMA1, NUS1, ANTXR2, PRAP1, NRAD1, TPPP2, KLF17, KCNH8, EMB, SLCO6A1, ADHFE1, CTCFL, MIB2, A2ML1, PRIMA1, SRARP, RMDN2, DAB2IP, IRX2, PRSS3P2, RASEF, MOSPD2,
FSIP1, WBP2NL, DACT2, PSORS1C2, ADAMTS18, DNAJB1P1, AGO3, AGO4, IMMP1L, PAOX, CRTC2, TET3, TUBB, PRSS55, SUSD3, ALKBH3, SPATA13, ADGRF5, KDM1B, MAPK15, PCSK9, MAGI3, TIPRL, RASSF3, NEK8,
ZSCAN1, CXCL17, LYPD5, MAMSTR, ZFP82, RSPO1, MIF-AS1, SCARA5, BPIFA4P, HSD17B13, MACC1, IGFBPL1, TUBB2B, SKA2, NUP43, GSTK1, MIA3, KMT5A, LIN28B, BRCA1P1, MIRLET7B, MIRLET7C, MIRLET7E, MIR106A, MIR106B,
MIR107, MIR134, MIR139, MIR144, MIR18A, MIR182, MIR184, MIR186, MIR192, MIR195, MIR19B1, MIR20A, MIR204, MIR22, MIR224, MIR26B, MIR27B, MIR28, MIR29C, MIR302A, MIR30B, MIR30C1, MIR30C2, MIR34B, MIR34C,
BLID, SMIM22, ZFAS1, MIR135B, MIR331, MIR338, MIR374A, ERVK-7, MIR361, MIR379, MIR423, MIR18B, MIR410, MIR146B, MIR193B, MIR497, MIR503, MBOAT4, SNHG6, WIPF3, ANXA8, WASH6P, LGALS7B, NME1-NME2, HNRNPA1P10,
SNORD116@, MIR638, POTEF, KRT8P3, CCR2, CDKN2B-AS1, OCTN3, MIR744, MIR873, MIR944, MAPT-AS1, C20orf181, WASHC1, DEFB4B, MIR1247, MIR1245A, MIR2276, LINC00673, LINC00458, LY75-CD302, KLRC4-KLRK1, H3P12, HEIH, MACC1-AS1, JADRR,
CASC9, TPTEP2-CSNK1E, LOC107228383, LOC111589215, H3P7, H3P8, H3P47, H3P10, H3P40

UMLS: C1458155
